Organism: Homo sapiens
Source: Enrichr library Rummagene signatures
Set type: gene sets mined from supplementary tables of open-access papers
Resource: https://rummagene.com/

Labelled down (1055):
AAMDC, ABAT, ABCF1, ABHD14B, ABLIM2, ACAA2, ACAT1, ACLY, ACSL3, ACSM2A, ACSM2B, ACTG2, ACTR1A, ACY1, ACYP2, ADAMTSL4, ADGRF5, ADH1A, ADH1B, ADH1C, ADK, ADPRS, ADSS2, AEBP1, AFM,
AGK, AHCYL2, AHSA1, AHSG, AIDA, AIF1, AIF1L, AIP, AKAP12, AKR1A1, AKR1B1, ALDH1L1, ALDH2, ALDH4A1, ALDH6A1, ALDOB, AMBP, ANG, ANGPTL6, ANK1, ANP32A, ANP32B, ANP32CP, ANPEP, ANXA3,
AOC3, AP1G1, AP1M1, AP1S1, AP2M1, AP2S1, AP3B1, AP3D1, AP3M1, AP3S1, APCS, APEX1, API5, APMAP, APOA4, APOA5, APOB, APOC1, APOC2, APOD, APOE, APOF, APOH, APOM, APP,
ARCN1, ARF6, ARFIP1, ARHGAP1, ARHGAP18, ARHGDIB, ARHGEF6, ARL1, ARL6IP5, ARL8A, ARPC1B, ARPC2, ARRB1, ASAH1, ASPA, ASPH, ASPN, ASS1, ATP1A2, ATP1B3, ATP5ME, ATP5MF, ATP5MG, ATP5MGL, ATP6V1A,
ATP6V1B2, B2M, BANF1, BASP1, BAX, BBOX1, BCAP31, BCL2L13, BGN, BHMT2, BLVRA, BLVRB, BSG, BUB3, BZW1, C1QA, C1QB, C1QBP, C1QC, C1R, C1S, C2, C3, C4A, C4B,
C4BPA, C4B_2, C5, C6, C7, C8A, C8B, C8G, C9, CA1, CA2, CACNA2D1, CACYBP, CALB1, CALD1, CALHM5, CALU, CAMK2D, CAPRIN1, CARHSP1, CARS1, CASK, CAT, CAV1, CAVIN1,
CAVIN3, CBR3, CBX5, CCDC22, CD44, CD47, CD55, CD5L, CD74, CD9, CD99L2, CDC37, CDIPT, CFD, CFH, CFHR1, CFHR2, CFHR3, CFHR4, CFP, CHID1, CHMP2A, CHMP5, CHST13, CIRBP,
CISD1, CISD2, CKB, CLEC11A, CLEC3B, CLIC5, CLINT1, CLTA, CLTB, CLU, CMAS, CMBL, CNDP2, CNN1, CNRIP1, CNTN1, COL12A1, COL14A1, COL15A1, COL18A1, COL1A1, COL1A2, COL3A1, COL4A1, COL4A2,
COL4A5, COL4A6, COL6A1, COL6A2, COL6A3, COL7A1, COL8A1, COLGALT1, COMMD3, COMMD4, COPA, COPB1, COPE, COPS6, COPS8, CORO1A, CORO1B, CORO1C, COX4I1, COX5B, COX6B1, CPB2, CPM, CPNE2, CPPED1,
CPSF6, CPT1A, CR1, CR1L, CRTAC1, CRYL1, CRYM, CSDE1, CSE1L, CSK, CSNK1A1, CSPG4, CSRP2, CTBP1, CTNNA1, CTSA, CTSC, CTSZ, CUBN, CUL3, CXADR, CXCL12, CYB5R1, CYRIB, CZIB,
DAAM2, DAZAP1, DBI, DCN, DCTN4, DCXR, DDC, DDT, DDTL, DDX17, DDX21, DDX39A, DDX5, DDX6, DEK, DHRS7, DHX15, DHX9, DIABLO, DIAPH1, DLD, DNAJA1, DNAJA2, DNAJB1, DNAJB11,
DNAJC13, DNAJC8, DNM3, DNPH1, DPEP1, DPM1, DPP4, DPY30, DPYS, DRAP1, DUSP23, DUT, DYNC1LI1, ECHDC1, ECHS1, ECM1, EDF1, EEF1E1, EFEMP1, EFHD2, EFTUD2, EHD2, EIF1, EIF2AK2, EIF2S1,
EIF2S2, EIF3A, EIF3B, EIF3D, EIF3F, EIF3H, EIF3I, EIF3J, EIF3K, EIF3L, EIF4A3, EIF4E, EIF4G1, EIF4G2, EIF5, EIF6, ELAVL1, ELOB, EMC2, EMD, EMILIN1, EML1, EML3, ENAH, ENDOD1,
ENG, ENSA, EPB42, EPN2, EPRS1, ERAP1, ERGIC1, ERLIN2, ERMP1, ERO1A, ERP29, ERP44, ESYT2, ETF1, EWSR1, EXOC3, EXOC3L2, F13A1, F9, FABP1, FABP4, FABP5, FABP5P3, FAHD1, FAM120A,
FAM162A, FARP1, FARSB, FBL, FBLIM1, FBLN1, FBLN5, FBN1, FBP1, FCGRT, FDPS, FERMT3, FGL1, FHL1, FHL2, FKBP2, FKBP3, FKBP4, FKBP5, FKBP9, FLG2, FLNB, FLNC, FLOT2, FLT4,
FMR1, FN1, FNBP1, FTCD, FUS, FXR1, GALM, GART, GAS2, GATD3, GATM, GBE1, GBP1, GBP2, GBP3, GCA, GCN1, GET3, GFPT1, GFUS, GGT5, GIMAP1, GIT1, GLG1, GLO1,
GLOD4, GLRX3, GLYAT, GMFG, GMPPB, GMPS, GNA11, GNAI1, GNAO1, GNAQ, GNG12, GNL1, GNS, GPD1, GPD2, GPS1, GPX1, GRPEL1, GSDMD, GSS, GSTK1, GTF2I, GUCY1A1, GUCY1B1, GUK1,
H1-0, H1-10, H1-2, H1-3, H1-4, H1-5, HACD3, HAGH, HARS1, HBE1, HCFC1, HCLS1, HDGF, HDGFL2, HDGFL3, HDLBP, HEXB, HIBCH, HIP1, HK1, HM13, HMGA1, HMGB1, HMGB2, HMOX2,
HNRNPA1, HNRNPA1L2, HNRNPA1L3, HNRNPUL1, HNRNPUL2, HPD, HSD17B11, HSD17B12, HSPA12A, HSPB6, HSPG2, HTRA1, HYI, IAH1, IARS1, ICAM2, IDH1, IDH2, IDH3A, IDH3G, IFITM1, IFITM2, IFITM3, IGFALS, IGFBP5,
IGFBP7, IKBIP, INHBC, INHBE, IPO5, ISG15, ITGA2, ITIH3, ITPA, JCHAIN, KANK3, KGD4, KHDRBS1, KHK, KLC1, KRT1, KRT10, KRT18, KRT2, KRT6A, KRT6B, KRT6C, KRT7, KRT80, KRT9,
LAMA2, LAMA4, LAMB1, LAMTOR1, LAMTOR3, LDHB, LGALS3, LGALS8, LIMA1, LIMS2, LIPC, LMAN1, LMAN2, LMCD1, LMNB1, LPCAT2, LPP, LRP1, LRP2, LRPPRC, LRRC47, LRRC59, LSM2, LSM3, LSM4,
LSM7, LTBP1, LTBP4, LTF, LUM, LYPLA1, LZTFL1, MACROH2A1, MACROH2A2, MAGED2, MAGOH, MANF, MAOA, MAP1S, MAP2K1, MAP2K4, MAPT, MARCKS, MAT2B, MATN2, MATR3, MCAM, MCTS1, MESD, MFAP4,
MFAP5, MFGE8, MGLL, MLEC, MME, MMP2, MMUT, MNDA, MOGS, MPRIP, MT-CO2, MTA2, MTDH, MTPN, MTX2, MXRA8, MYADM, MYCBP, MYDGF, MYO6, MYOF, NAA38, NAMPT, NANS, NASP,
NAXD, NAXE, NCEH1, NCK2, NDRG1, NDUFA2, NDUFA5, NDUFA8, NDUFB10, NDUFB4, NDUFB6, NDUFB9, NDUFS7, NDUFS8, NDUFV3, NEBL, NECAP2, NECTIN2, NEDD4L, NEK7, NEK9, NHERF1, NHLRC2, NIBAN1, NID2,
NIF3L1, NIPSNAP2, NIPSNAP3A, NIPSNAP3B, NIT2, NME1, NME3, NOP56, NOP58, NPC2, NPEPL1, NPEPPS, NPHS1, NPTN, NRIP2, NRP1, NSF, NT5C2, NT5DC1, NT5E, NTN4, NUDT2, NUDT21, NUMA1, NUTF2,
NXF1, OCIAD1, OGDH, OGN, PA2G4, PABPC1, PABPC3, PACSIN2, PAFAH1B1, PAFAH1B3, PAICS, PAIP1, PAK2, PALM2AKAP2, PAPLN, PARD3B, PARP1, PARVB, PAWR, PBLD, PCBP1, PCBP2, PCK1, PCK2, PCNA,
PCNP, PDAP1, PDCD10, PDCD4, PDCD5, PDCD6, PDGFRB, PDIA4, PDIA5, PDLIM1, PDLIM2, PDLIM3, PDLIM4, PDLIM7, PDZK1, PDZK1P1, PEA15, PEBP1, PFDN2, PFDN4, PFDN5, PFDN6, PFKP, PGLYRP2, PGM5,
PGRMC1, PHGDH, PIGR, PIP4K2C, PITHD1, PITPNA, PITPNB, PKLR, PLAA, PLD3, PLIN3, PLPBP, PLPP1, PLPP3, PLXDC2, PMVK, PNP, PODXL, PON2, POSTN, PPFIBP1, PPIB, PPIL3, PPME1, PPP1CA,
PPP1R12A, PPP5C, PPP6C, PPT1, PRAF2, PRCP, PRDX2, PRDX6, PRELP, PRKAA1, PRKACA, PRKACB, PRKAG1, PRKCA, PRKDC, PRKG1, PRKRA, PRMT1, PROS1, PRPF19, PRPF8, PRSS23, PSIP1, PSMB5, PSMB9,
PSMC1, PSMC5, PSMD11, PSMD2, PSME3, PTGDS, PTMA, PTPA, PTPN1, PTPN12, PTPRF, PTPRO, PTRHD1, PUF60, PXDN, PYCARD, PYGL, PYHIN1, QKI, RAB12, RAB13, RAB21, RAB31, RAB34, RAB35,
RAB8B, RAC1, RAC2, RAI14, RALY, RANBP1, RAP1GDS1, RAP2B, RAPH1, RARRES2, RARS1, RASIP1, RBBP4, RBBP7, RBBP9, RBM14, RBM14-RBM4, RBM25, RBM39, RBMX, RBP1, RBPMS, RCN1, RECQL, RELA,
RFTN1, RHOG, RIDA, RMDN1, ROCK2, RPA1, RPA3, RPL10A, RPL11, RPL12, RPL13, RPL13A, RPL14, RPL18, RPL18A, RPL21, RPL23, RPL23A, RPL24, RPL27, RPL27A, RPL3, RPL31, RPL32, RPL36,
RPL38, RPL4, RPL5, RPL6, RPL7, RPL7A, RPL8, RPL9, RPRD1B, RPS11, RPS13, RPS14, RPS15, RPS15A, RPS18, RPS20, RPS21, RPS25, RPS26, RPS26P11, RPS27, RPS27L, RPS28, RPS3A, RPS4X,
RPS5, RPS6KA3, RPS7, RPS8, RPS9, RSL1D1, RTN3, RUVBL2, S100A13, S100A4, S100A6, S100A8, S100A9, SACM1L, SAE1, SAMHD1, SAMM50, SARNP, SBDS, SCAMP1, SCAMP2, SCRN1, SCRN2, SDCBP, SDHB,
SEC11A, SEC61G, SELENOP, SEPTIN4, SEPTIN5, SEPTIN8, SERBP1, SERPINA1, SERPINA5, SERPINA6, SERPINB8, SERPINC1, SERPINF1, SERPINF2, SERPINH1, SF3A1, SF3A3, SF3B2, SF3B3, SFRP1, SFXN3, SH3BGRL, SH3BGRL3, SH3GL1, SH3GLB1,
SHMT1, SLC25A1, SLC25A12, SLC25A24, SLC44A2, SLC4A1, SLFN5, SMC1A, SMC3, SNCA, SNCG, SND1, SNRNP70, SNRPA, SNRPA1, SNRPB2, SNRPD1, SNRPD2, SNTB1, SNTB2, SNU13, SNX12, SNX18, SNX2, SNX27,
SNX3, SNX6, SOD3, SORBS1, SORBS2, SORBS3, SPAG9, SPARC, SPCS2, SPP2, SPTA1, SPTB, SRC, SRGAP2, SRI, SRM, SRP14, SRP72, SRRT, SRSF1, SRSF11, SRSF4, SRSF5, SRSF7, SRSF9,
SSBP1, SSR1, STAM2, STIM1, STMN1, STRAP, STT3A, STT3B, STX12, SUB1, SULT1A1, SULT1A2, SULT1A3, SULT1A4, SUMF2, SUN1, SUPT16H, SVIL, SYPL1, TAF15, TAGLN, TARS1, TBL2, TCEA1, TECR,
TFAM, TFG, TFRC, TGFB1, TGM2, THBS1, THEM6, THSD4, THYN1, TIGAR, TIMM13, TIMM50, TIMP3, TINAGL1, TKFC, TLN2, TM9SF2, TMBIM1, TMED4, TMED9, TMEM14B, TMEM14C, TMEM14DP, TMEM14EP, TMEM205,
TMEM263, TMEM33, TMEM43, TMOD3, TMPO, TMSB4X, TMX1, TMX3, TMX4, TNC, TNPO1, TOMM22, TOP1, TOR1AIP1, TPD52, TPMT, TPPP3, TPR, TRA2B, TRAPPC3, TRIM25, TRIP6, TRMT112, TSC22D1, TSN,
TSNAX, TSPAN9, TST, TTLL12, TUBB3, TUBB4A, TWF1, TXNDC12, TXNL1, TYMP, U2SURP, UBA2, UBA3, UBAP2L, UBE2I, UBE2L3, UBE2L5, UBE2M, UBE2N, UBE2NL, UBLCP1, UBR4, UBTF, UBXN1, UFC1,
UFD1, UFL1, UFM1, UGGT1, UPF1, VAPA, VAPB, VCAM1, VCAN, VKORC1L1, VPS13C, VPS16, VPS26B, VPS29, VPS35L, VPS4B, VTA1, VTI1A, VTN, VWA1, VWF, WASHC5, WASL, WFS1, XRCC5,
XRN2, YARS1, YKT6, ZMPSTE24, ZYX

Gene set: PMC9900993-12967 2023 3934 MOESM5 ESM.xlsx-DE proteins-Supplementary Table S4 4 The Differentially Expressed Proteins In DN Patients
Study: PMC9900993
